GO term: negative regulation of epinephrine secretion
Species: Rattus norvegicus
Database: Gene Ontology annotations
Description: Any process that stops, prevents, or reduces the frequency, rate or extent of the regulated release of epinephrine.
Identifier: GO:0032811
Synonyms: down regulation of epinephrine secretion; down-regulation of epinephrine secretion; downregulation of epinephrine secretion; negative regulation of adrenaline secretion
Parent terms: is a regulation of epinephrine secretion; is a negative regulation of catecholamine secretion
Regulates: negatively regulates epinephrine secretion
Aspect: biological process
Evidence codes: IDA direct assay; IEA electronic annotation; IMP mutant phenotype

Genes annotated directly (6):
- Crh (corticotropin releasing hormone): involved in, IDA PMID:12606499
- Crhr1 (corticotropin releasing hormone receptor 1): involved in, IMP PMID:12606499; IEA
- Crhr2 (corticotropin releasing hormone receptor 2): involved in, IMP PMID:17194738; IEA
- Gabbr1 (gamma-aminobutyric acid type B receptor subunit 1): involved in, IMP PMID:14568556
- Gck (glucokinase): involved in, IMP PMID:18292346
- Ptgs1 (prostaglandin-endoperoxide synthase 1): involved in, IMP PMID:18598693
